# Bergaptol

Organism: Homo sapiens
Source: DSigDB
Evidence: ChEMBL activity

Targets (2):
- CYP3A4 (cytochrome P450 family 3 subfamily A member 4): Potency 15848.9 nM
- HPGD (15-hydroxyprostaglandin dehydrogenase): Potency 15848.9 nM
